# essential tremor 5

Organism: Rattus norvegicus
Source: Rat Genome Database disease ontology annotations
Evidence codes: ISO sequence orthology

An essential tremor that has material basis in heterozygous mutation in the TENM4 gene on chromosome 11q14.1.

Genes annotated directly (1):
- Tenm4 (teneurin transmembrane protein 4): ISO from OMIM; ISO from ClinVar PMID:25741868

Identifier: DOID:0111432
Synonyms: ETM5; hereditary essential tremor 5; TENM4-RELATED CONDITION
Parent terms: is a autosomal dominant disease; is a essential tremor
